microRNA set: GO0035145 exon exon junction complex
Species: Homo sapiens
Database: miEAA, miRWalk GO mature

microRNAs (34):
- hsa-miR-423-3p
- hsa-miR-877-3p
- hsa-miR-615-3p
- hsa-miR-92a-3p
- hsa-miR-155-5p
- hsa-miR-93-5p
- hsa-let-7e-5p
- hsa-miR-378a-3p
- hsa-miR-222-3p
- hsa-miR-30b-3p
- hsa-miR-183-5p
- hsa-miR-182-5p
- hsa-miR-340-5p
- hsa-miR-331-3p
- hsa-miR-21-5p
- hsa-miR-125b-5p
- hsa-miR-186-5p
- hsa-miR-149-5p
- hsa-miR-18a-3p
- hsa-miR-26b-5p
- hsa-miR-484
- hsa-miR-99b-5p
- hsa-miR-30c-5p
- hsa-miR-193b-3p
- hsa-miR-106b-5p
- hsa-miR-128-3p
- hsa-miR-877-5p
- hsa-miR-744-5p
- hsa-miR-30e-5p
- hsa-miR-92b-3p
- hsa-miR-324-3p
- hsa-miR-148b-3p
- hsa-miR-342-5p
- hsa-miR-1296-5p
